# fibroblast growth factor receptor signaling pathway involved in hemopoiesis

Organism: Rattus norvegicus
Source: Gene Ontology annotations
Aspect: biological process
Evidence codes: ISO sequence orthology

The series of molecular signals generated as a consequence of a fibroblast growth factor receptor binding to one of its physiological ligands, which contributes to hemopoiesis.

Genes annotated directly (1):
- Fgfr2 (fibroblast growth factor receptor 2): involved in, ISO

Identifier: GO:0035603
Synonyms: FGF receptor signaling pathway involved in hematopoiesis; FGFR signaling pathway involved in hematopoiesis; fibroblast growth factor receptor signaling pathway involved in hematopoiesis; fibroblast growth factor receptor signalling pathway involved in hemopoiesis
Parent terms: is a fibroblast growth factor receptor signaling pathway; part of hemopoiesis
